Organism: Homo sapiens
Source: TFLink, small- and large-scale evidence (part 4 of 4)

Targets, continued:
CGB2, NDUFAF5, SPG21, BPNT2, SNX10, TAGAP, EXOC8, UTP15, RPIA, KLHL42, SEPHS1, LTV1, IFI6, RPS7, INTS5, SNRNP27, FZD9, HAGHL, SEZ6L2, DLX1, MTHFD2, MSANTD2, RHOBTB2, GRM8, PIGX,
TPRG1, SMARCAD1, VPS45, ZNF311, APBB2, MIER1, RAB5B, UNC13D, EPB41L4B, VDAC2, CCDC38, SRP68, ARHGAP5, ABCA1, COX7C, TTC3, ZNF584, DNAI3, EFTUD2, CCNB1IP1, NAT9, PRPSAP1, P2RY1, SYCP2, HSPBAP1,
CHGB, CENPN, GFM1, ELAPOR2, KIFC2, GMPS, FLOT1, RNF24, MARF1, M6PR, ARMH3, BEX4, NSD3, NUCLEOLIN, GCNT1, BLVRB, PLEKHG5, EIF6, KANK1, LIAT1, RCN3, ERI1, GSN, POLA2, PAK1IP1,
DIXDC1, CTSH, MAPKBP1, UBQLN4, IPO13, COASY, MRPL50, TMED10, ROBO3, FRMD5, IGF2BP1, ARID4B, PTK2B, WDSUB1, CDIN1, KYAT3, ZSCAN18, DPCD, GPKOW, EVPL, SUGCT, HSPA2, DKFZp434P228, RPA2, SPPL2A,
CENPW, HDDC3, TRAJ32, ZBTB26, POMT1, TMEM259, COMMD4, CHD8, ERH, SOST, UBR3, PCSK4, RB1, ARNT, TBC1D8B, PPY, MTERF1, CENPVL3, RRP1B, NKD2, DPP6, HIPK1, PAIP2, DDX55, AAR2,
NLGN2, TLDC2, CCDC80, YIPF1, RELB, LMBRD2, RFC5, SIAH2, ZNF134, TMEM109, NDUFB2, ARID3B, SFPQ, SESN1, ZNF668, IDE, AGBL5, FBXO5, ALG6, EZH2, SPAG4, SOX18, ABCC11, IQCK, WDR3,
GON7, STAG2, CFAP20, RUSC2, GABPB2, PABPN1, KRT10, MAP3K9, BRD4, VPS9D1, XRCC6, SYNGR4, CD22, ACOT1, ZNF747, BRD10, MRFAP1L1, ANKRD29, PELI1, NFYB, SLCO3A1, DGCR2, MEIG1, CYB561, CETN3,
SLC6A14, FRRS1, NAB2, GTPBP2, DCAF11, ACO1, SLC27A2, TMEM185A, C6orf89, MRGBP, GFM2, RBM7, C5AR2, ADH5, BAG2, SATB2, MIF4GD, LYPLA1, UBE2J2, METTL6, PDCD4, IGLV6-57, GANC, EXOC1L, MISP3,
KCTD14, GEMIN7, NUDCD2, SLC39A11, DCXR, DCPH1, HOXB7, EPHB1, TMEM134, CUL7, CHEK1, TP53RK, SLC7A5, THOC2, C8B, ZNF101, STRIP1, SLC10A7, PIGG, GOPC, LMBRD1, SAP30L, REEP3, EP400, DDI2,
RASA1, OTUD5, PPM1F, FAM13A, LRRC49, CLDN3, ZNF730, KRT86, WDR6, BECN1, MCM3AP, ZC3H3, H3C1, XKR6, PIERCE1, OBSCN-AS1, RUVBL1, CIC, TMEM198, EPS15, DNAI4, TAF8, SSR2, KLHL32, TBL3,
NR4A1, FBXO46, TNFRSF12A, TLCD1, SMCO4, MLX, HEYL, AMER1, SPOUT1, ZBTB5, PAX8, ARNT2, ATXN7L1, LIMA1, SEC24B, C1R, KANTR, PSPH, TAF5L, EBPL, CPQ, RAP2A, CCDC167, TRABD2B, RPL5,
ERBIN, OBSL1, VWCE, LAMTOR5, ERCC8, CSTB, AIF1L, MCRIP2, CEBPA, CCL15-CCL14, RRAGD, S100A12, ABHD18, SLC33A1, CTU1, PRORP, PSMA7, MGAT5B, TDH, KDELR1, RITA1, STXBP3, PAAF1, IL5RA, SMIM10,
C3orf52, BTN2A2, SH3GLB1, JKAMP, TNS1, TMEM65, NUP88, SNRNP40, PDE2A, BTBD19, DPYSL3, BFSP1, ATG9B, KDM4D, CLCN7, SNRNP48, ZNF572, INTS13, DET1, RPL26L1, CYB5R4, WARS2, MDH1, ST6GALNAC4, P2RY10,
UQCR11, SLC7A6, HECTD1, RAB33B, BCL2L1, GMCL1, UHMK1, METTL13, HSD3B7, TRAPPC6B, PRKRIP1, DNAH2, CDS1, BAG5, SSC4D, UBE4A, TMEM256, PLBD2, R3HCC1, MEIS2, CHURC1, RHCE, ALKBH4, MYLK, SSNA1,
TRIOBP, AIF1, CCDC88A, STAG1, NCLN, RPS27L, ITSN1, SLFN11, SEH1L, PRR15, BMERB1, ATF6B, RFT1, COQ8A, OGG1, DNAJB2, GPRC5C, TRAPPC3, AP5M1, FBXL3, TRAK2, FBXO39, DYNC1H1, SPATA20, DOP1B,
SDHAF2, PPCDC, TTL, TRIP13, LRATD2, HYI, EMD, RIIAD1, TMEM141, ATF7IP, C3orf70, TDP2, SH3D19, PFN2, HSPBP1, WDR89, SPNS2, RPS8, NCKAP1, C19orf81, FIMP1, EIF2AK4, PPP2R5B, TBCD, SGK3,
RPS21, SNW1, SPEF1, FAAP24, ZDHHC5, ZNF622, DROSHA, THAP7, CMC4, KCNS2, DOT1L, CDCA7L, NPRL2, MOK, SPRY1, TMCO4, IFITM1, MISP, YTHDC1, FRMD6, ADSS2, FTL, CINP, SLC24A1, ABCC5,
COX6A1, TRMT5, SNCAIP, FAM234B, RBCK1, COG6, FGFR1, FSTL4, PIWIL2, RAB28, ZSCAN26, TTC1, ARMCX6, ATPAF2, TM4SF19, LONRF2, ZFAND1, ITK, DALRD3, CD72, BCL3, KMT2D, LOC441493, POLR2J2, RAD51AP1,
CREB1, ZNF619, MB21D2, PPP4R3A, CCDC97, TMF1, STK32C, PELP1, B3GALT4, QARS1, MATR3, GNAT2, STX11, EAF2, POFUT2, KDM7A, PRPS1, PSRC1, JUND, TMEM184B, FBXO10, ALG14, DEPDC1, RAB3D, B3GAT2,
OTUD4, TXNRD2, ZNF529, SLC68A1, IPPK, MED14, IKZF1, SPATS1, CCDC40, EIF3G, TPR, FZD8, PHETA1, METTL25B, CD68, PDHA1, FREM2, RAB4B, ACTN1, ISCA1, RNF216, CIMIP5, TFCP2, C8orf58, PGAP2,
QKI, TNIP2, ACLY, RABGAP1L, FRYL, GGNBP2, ZDHHC18, ZBTB3, MBOAT7, AURKAIP1, SLC35A4, SIRT5, RPL23, RPS9, PRPF31, STAU2, ABCC3, MED22, CDC25B, BPIFB2, COPG2, DNAJC11, ANO8, DNAJB1, PSPC1,
MAML1, GPT2, HPN, BUD13, TAPT1, DCAF4, JMJD6, BMAL1, SLC1A1, CSMD1, MANBA, GALNT18, SSR3, RET, LRCH4, PRPF4, SGMS2, ZNF440, FAM227A, ULK2, ERCC6L2, ANXA1, LOC102723971, PIGH, SLAIN1,
HELZ2, TNFSF13, DEPP1, NHEJ1, CRIPAK, PIH1D2, PRPF8, OPA1, SVBP, OTUB1, DUSP14, SEMA4F, SNRPA1, SERP1, NPM1, CA8, CPSF2, ABCA7, ORC2, VIP, ANTXRL, DHX35, EIF2D, ENO3, PHRF1,
NXT2, UBE2C, FAM193B, EPSTI1, ELP4, ICE2, YARS2, FXR2, LRP12, ZNFX1, LIN9, SNX17, MPC2, ZNF182, RNF5, ATXN7L2, CELF1, TJP2, BUD31, METTL16, PPP1CB, BMP2K, PTPRU, PTPN11, KRTCAP2,
FOXRED1, NIFK, TNNT2, HACD1, GDI2, AP2S1, KIAA0040, SPA17, FUBP1, WDR81, SMC5, PDLIM5, CENPC, LPCAT4, MRPS33, FAM171B, TIMM10, TRIM14, TM9SF4, YAP1, TP53I3, SLC2A14, SETD6, FHIP2A, HARBI1,
GSPT1, PALM, D2HGDH, PDPK1, LPXN, RHOT1, PIP4P1, ARL14EPL, LAPTM4A, TMEM191C, MELTF, WDR47, ELK4, TSNAXIP1, LYPLA2, STARD4, FASTKD2, ZNF404, ZSCAN22, TRIM44, SNX29, VNN2, MICAL3, NOA1, CNN2,
NETO2, CTF1, ABL2, CSTF2T, CYP4F3, PLCXD2, PHLDA3, TRAFD1, AFG1L, TTC4, DTWD2, RPLP2, PRMT2, AXDND1, TDRKH, TOP2B, GAL, TSGA10, LIN28A, IFFO2, NES, TMEM74, TMEM38B, SIAH1, KMT5A,
C16orf86, HARS2, PSMB1, PARM1, ZNF263, UBTD1, CDKN2D, RPS10-NUDT3, ZNF135, DTYMK, EDEM2, TMOD2, HTR3A, PBX4, CCPG1, TMEM44, MRPL10, SLCO4A1, HMGXB4, PET117, STOML1, H2AC20, C5orf63, SLC35G1, GTF3C6,
XIAP, CDC37, FAM86B1, LOC102724159, S1PR4, ZNF320, HIGD2B, EXOC1, GMNN, C5orf15, UBR7, CTSV, MRPL15, FAM131C, GPR135, GUF1, PFDN1, ZNF608, HDAC6, UBE2L5, ZFC3H1, B3GALNT2, COQ6, PPIA, TLCD3A,
KLHL8, PHLDB1, TMED1, NAA60, C18orf54, LOC402624, SLC25A5, MSRB1, ADGRA2, DDX54, CDK8, FRAS1, PREX1, ARRDC2, P4HA2, ATPAF1, ZNRD2, OLFM2, RCE1, SLC25A26, TMPRSS3, CKS1B, HOMER1, LCP1, RBP4,
SCYL3, RAP2B, DDHD2, ZNF207, ATP5PB, MAP7D1, TXN2, RPL18A, DNAJB12, GLUD2, TADA3, HNRNPH2, WDR55, ATP7A, RPL30, AHRR, GALNT4, MOB1B, TRIM56, SLCO4C1, EXTL3, HSPB9, CNOT9, PELI2, ITGB3,
OTUD7A, SCARB1, ALPK1, FAM86C1P, CRTC2, DBNDD2, RAP1GDS1, COPS7A, DPP7, FEM1B, SUOX, CNIH3, OARD1, PRELID3B, DDX27, SMARCC1, MMACHC, ARAF, HCN3, CHAF1A, FOXB1, ZBTB12, MT1H, CDK7, CYB561A3,
WDR5, RBAK, IPO5, MAPK3, GDPD1, COX17, DNAJC10, CARHSP1, F2, GNL3L, LEO1, HBG2, PTRH1, TAF3, EPDR1, CPSF7, ARL4A, GULP1, ADAMTSL5, ISLR2, ZBTB7A, ZDHHC9, CCT2, PPP1R12C, AP1G1,
GRID2IP, SARNP, DAAM2, PRR5-ARHGAP8, MAP4, TRAK1, EEPD1, ZFAND5, UBA3, ELF2, VPS4A, FHDC1, PTMA, PHGDH, CHCHD3, CEP131, MASTL, LMCD1, CLSTN2, FAM117A, DMAP1, MCOLN2, PIGP, ERP29, MPP2,
ANKRD63, PPP1R26, TSPAN10, VILL, GGA2, SCX, RAB5A, RAB18, PKDCC, MTCL1, SPTLC2, PTCD2, PDZD2, RDM1, TSSC4, HYAL3, NOC2L, MRTFA, C1orf232, MRPL42, TBC1D22A, CCNT2, VAMP8, TRIM13, ZBTB45,
KIF22, GNG5, PEX11B, RIN3, TIPIN, ITPK1, IGDCC4, EMC4, DYNLT2, COXFA4, RPS27, TSSK3, UGT2A3, VPS37A, GOLGA7, COPE, MIS12, FUT4, R3HDM1, RBM15B, LIN54, ZCCHC8, ERP44, EGR1, SMIM8,
TAS1R1, CLUL1, HUS1, CD8A, CCDC47, ABHD5, AVEN, BTG1, SMPD1, AGO2, ARL5A, MC5R, RRM2, HMGCR, RGS14, CNIH4, ASPM, HMG20A, MAML2, PBK, ARHGAP4, BOD1, GNAI2, ZNF140, ARID1B,
TUSC1, PIK3IP1, TMEM185B, AQP3, NIBAN2, NLN, ENOX2, TGIF2, ZNF791, TATDN2, TRBJ2-3, CARINH, CYP20A1, ITIH4, CNTRL, RPL13A, CXXC1, PDZD7, RPL26, SACS, CSRNP1, CSNK1D, CCDC92, ZNF280D, TCF7L2,
KPTN, APLF, KPNA4, C1orf21, INCA1, ATF7, F10, TAOK2, RARA, BRAP, FNBP1L, RNF208, ZNF433, APC, KIF5A, CLASRP, CRPPA, STK38, ZNF581, SAMTOR, SSUH2, MSL3, MACC1, HEATR1, PARD3B,
DNAJB4, VRK3, PRR15L, CCDC12, VHL, EHBP1L1, ZNF276, SLC37A1, TSPAN16, ALDH3A1, PLEKHA8, APOBEC3B, EYA3, CRAMP1, ZNF79, VEZT, TIMM21, PPP6R2, PRRT2, DGKA, FOXN2, PLXNA3, MRPL38, SPRYD7, AKIRIN2,
USP31, ZNF296, TUBB6, NOPCHAP1, CACNA2D2, ZNF594, TRUB2, RAD51, TMEM68, BCCIP, VDAC1, TCTN2, H2AC21, BLOC1S3, ANP32E, FBXO11, TACR1, HSF1, UCHL5, PEF1, FLNA, ZNF570, ZNF684, CLNS1A, AIFM1,
FERRY3, ODF2, ABHD14A-ACY1, WWP1, STK40, SAMHD1, KLHL29, PPP3R1, CTNNA1, MRPS6, DNAJC9, UCK2, SCAND3, CAMSAP3, STARD3NL, RMI1, PIGBOS1, TTBK2, TBCCD1, MAST4, DYNC2I1, CUL4B, FSIP1, FOXA1, ARMCX1,
AIRIM, BRCC3, CDADC1, TESPA1, SNF8, KAT14, SUMO2, TUBB3, GAR1, ZNF614, VEPH1, ZNF250, NTMT1, SWT1, ZNF585B, DRC3, IAH1, NUFIP2, EIF4E2, DARS1, RHOB, SPCS3, STK11IP, IRF7, PXMP4,
METTL3, PRPF3, BPHL, SCAMP4, HYLS1, TSC22D4, TXNDC5, RNGTT, RIGI, JOSD1, SDF2, PARK7, SSH3, SMU1, DDN, CCER1, RASD1, SEMA6C, TMEM53, DGKE, ZNF264, CLCN3, PNRC1, ZNF627, TRNAU1AP,
PCDH17, PPM1N, ZBED6, PALM2AKAP2, KTN1, SLC29A2, CCDC3, BACH2, TMEM260, LUC7L3, ELMOD2, CAPRIN1, STAT2, IL10, LZTFL1, POGLUT3, PAH, LRRC63, SKA1, GIPC2, PLOD3, CTSA, MRPS21, NRF1, CCDC102A,
OSGEP, NLRC5, LSM5, METTL14, DDX56, POC1B-GALNT4, NDUFB10, TAMM41, MYDGF, CHD1L, FOXD1, YKT6, PKNOX2, MAPK14, PRICKLE3, ACOX3, HEXIM1, COMMD7, RAB3A, DDX4, UBLCP1, PIPOX, TRDMT1, ARSB, LHX2,
UNC50, PPP3CA, RAB36, ALX1, DDIT3, MLF1, CTPS1, GAS2L3, OGFOD1, TTC39A, KIF16B, PHF8, ITGB4, UPK3BL1, H6PD, KDM3A, CCDC33, SOD2, RESF1, DSE, ZNF691, MRPL1, APPL2, SYPL1, DBF4,
APOC4, NIPSNAP2, MRM2, MED21, PKN2, TOPBP1, NAA25, TNFRSF10B, SLC4A11, GPR137, POU4F1, MAP4K3, NRAS, MGAT2, GGCT, RNF10, NAT14, MTO1, ADAMTS1, SPIN3, PRDX6, SOD1, PLEKHO1, RPS15A, SPON2,
RNF111, MIEF2, WIPF1, ARL2, RFNG, ZNF624, NCOR1, CCDC61, HTR1B, THYN1, SLC44A1, PCNA, FJX1, PLEKHA1, RBM22, WDCP, TPBG, COPS7B, LRRC14, KNTC1, ARFGAP3, EMC6, LXN, MAFK, SNX6,
GALNS, C1orf146, GABRE, ARIH1, SIDT1, WDR70, SGCE, LRCH1, BLOC1S6, VCF2, MRPS31, C19orf38, MFF, CHAF1B, ZNF181, ALKBH1, UBAC1, ZFP91-CNTF, PMEL, ENC1, CERCAM, RPS29, NOS1AP, H2BC13, LRPPRC,
MIS18A, CRACD, HGFAC, CLOCK, PLEKHH2, PIGA, UBE3A, MON1A, DHRS1, IGLV1-51, NELFB, GIT2, KLHDC4, SRCIN1, ADGRE5, MVB12A, VPS11, CIB2, RIMS3, COX7A2, CMTR2, SAMD13, NSUN3, CUL5, TENT5B,
EPM2A, LIPT2, MRPS34, MTPAP, NOLC1, TMCO1, TMEM25, NOB1, TANGO2, CHKA, UCP2, ST7L, CRACR2A, STAP2, MIGA2, BRAF, RUBCNL, MRPS16, NEURL2, STX1B, TIA1, BBC3, HHEX, CTBP1, S1PR1,
AKNAD1, DIABLO, MOB4, NDRG4, RPS28, MPDZ, RDH10, MRPS24, ZBTB16, PRDM10, EFCAB7, CHUK, EMX2, P2RX4, ZNF169, C10orf143, CEP97, LMO7, KAT8, EIF1, PFKL, HDGFL2, TLN2, BLCAP, SCAF1,
SKI, EIF2AK3, ATP9A, RNASE4, RNF223, APLP2, GPHRA, PLEK2, NCBP2, NDFIP2, TRBC2, BCL2A1, SLC9A6, SLFN12L, LIN28B, ZYG11A, SNAI1, NUDT16, BCAP31, DNTTIP2, POFUT3, CXCR6, DENND10, ADAMTS6, CCT6A,
CSKMT, PAK1, ZNF318, CHPF, C16orf54, ZNF562, FAM216A, H1-4, ZNF827, CD81, ACSL4, NDC1, CAND2, BMPR2, PPAT, POLR1C, TBP, CTNND1, KITLG, CASP4, HSPA1A, ZNF197, BAHCC1, ZNF10, PPP2R2D,
BRME1, KIF2A, WNT5A, YIF1A, EEF1A1, EXOSC10, PSMA1, ARID4A, KRT17, VSIR, EMP3, RPS26, HECA, POMP, CIITA, ORAI1, PSME1, UBE2I, CABYR, STT3B, CHML, H2AC6, ZNF565, WDR1, HIBCH,
KCTD2, ARPC1B, NDUFAF1, CIAO1, CNOT2, ARL14EP, CNKSR1, NKIRAS1, PEBP4, SCYL2, KDM5D, PSMC4, TRIM35, HMGN2, AMIGO1, NR2F6, MEF2D, YTHDC2, ZNF524, LGI3, ZNF138, UBAP1, UXT, BORA, ADAT3,
MTG1, KMT2E, TNFRSF10C, TOMM20, SWSAP1, SRRM2, XPA, XAB2, ZC3H12A, KRI1, CFL2, FKBP3, RAD54L, PEX2, CEP170, SH3BP1, WNT10A, KLF5, MCRS1, PYY, CCNYL1, VASP, HAPLN3, STMN3, ACSF3,
PLXNB1, DBI, LTN1, TFEB, PPP1R37, ARPC1A, CCDC66, SZRD1, DCDC2, CRTAP, DBP, DMTF1, ATXN7L3B, CYFIP1, RBPJ, RAD23B, GPRC5A, CTDSP2, RAB11FIP5, GTF2A1, PCK2, ARID5A, CDKN1B, TMSB4X, NID1,
EXOG, VPS25, RNF19A, ZNF600, DEXI, TMUB1, STX4, KIF17, PHYHIPL, CIP2A, AATF, WWC2, CDC40, GGPS1, ZC4H2, UBE2L6, NAP1L1, DEPDC5, B9D1, TULP2, DDX28, MRPL53, CBR1, TRAJ52, PANK1,
BMP8B, MYCL, TREX1, SLC22A4, TRMO, PLEKHM1, CALU, MOGS, SNX16, WEE1, DUSP1, ZNF598, FBXO2, RAPGEFL1, TMED7, PTPN12, SERPINB8, PCSK5, NFKBIB, PCMTD2, SENP8, OGFOD2, STPG1, NEIL2, HOXD1,
GPATCH11, CBFA2T2, SLC1A5, PKLR, PPIL4, APOM, PGBD5, ANKRD13C, BRPF1, PPP2R5D, ABHD14A, OSGEPL1, ACKR2, P2RY8, EI24, PITX2, NCKAP5L, PRMT7, AP4S1, PDSS2, FBXL18, CCM2L, MST1, SETD3, MKI67,
FAM219A, SERAC1, ZSWIM8, PALS1, PET100, CRBN, PRELID3A, ZBTB33, RAE1, ZNF16, PEA15, CEP295, ZBED8, ARL2-SNX15, RHOV, ENGASE, GTF2I, PRKCH, UGGT2, KIF18B, RNF19B, SLC35E3, KLHL24, TP53INP1, LRRIQ3,
PIGW, C18orf32, NKTR, NIPSNAP3B, ATF4, CNN3, WIPI2, PTPN23, BCL7B, SLC12A7, VPS29, PPIP5K2, SAMD9, SNX30, PDK1, APTX, CADM1, PPA2, PANK3, CLGN, PPIF, EEF1G, C21orf58, ECHDC1, CFAP276,
EMC3, FBXW5, GLRA1, DPH3, FANCB, PSMC3, SOX11, C11orf98, CENPS, TBC1D5, MRPL55, SP140, LRRC28, RUNX1, SETD7, FOXP2, RTN3, PRCD, HPR, FDXR, SDSL, LGR6, EBF1, SLC31A2, RNF170,
QDPR, ZC3H13, SYDE2, ACTR10, EHHADH, EEF1AKMT2, ZNF610, ASB13, KCTD13, TRAJ7, FLT3, METTL15, NEMP1, UFM1, ZNF573, SLC39A1, INAFM2, TMSB10, RBM42, POLD2, GLB1L, NKAPD1, CCDC125, PTCD3, NOD1,
MAGED1, CCDC9, TTC13, PARP15, SIRT7, TMEM121B, RPL7L1, PPTC7, ZNF571, ZMYM6, C2CD3, ZMYM4, FLYWCH1, METTL2A, WIPF2, RHEX, ROMO1, TBC1D10C, RPL21, DBR1, NFKBIL1, NGRN, BGLAP, ERVK3-1, ATOSB,
ACOXL, HELQ, MEGF11, ISG15, PANO1, HSF2, MRPS14, PKN3, PNPLA3, FIP1L1, TMEM232, CLPTM1, ACTL6B, EMP1, BDKRB2, TCTN1, BIN3, CLTCL1, TSLIG3A, WWP2, NOS3, DUSP18, PTPRH, PBX3, AMN,
ANXA7, TNS4, SCG3, OXLD1, MASP1, MED28, ADAMTS19, H2BC3, TAP2, ZNF593, ABCC4, GOT1, KCTD11, VPS13D, ATP5MC2, AGBL3, GSTCD, STAU1, AP3M1, DYNC1LI1, KDSR, NPEPL1, C1orf159, F8, CYP46A1,
MAPK9, XRCC5, DAB1, HTT, KPNA6, ISG20, SMIM15, ZBTB40, ESYT1, AVL9, ZNF343, TLCD4, HSPE1, ZNF654, LTB4R, SURF6, NDUFA7, PFDN2, NUDCD1, MICU2, POLR2I, USP20, AKR1C3, DACT3, ALG5,
ZNF184, FIRRM, TRIM27, TMX3, RFTN1, MTMR11, TBL1X, STXBP1, H1-10, GJB1, TMEM39B, DCTN2, ZFPM2, ZNF776, DHX33, MLXIP, SLC39A6, KBTBD4, FGF18, EEF1AKMT4, ABHD17B, FGF21, SLC25A33, CALHM5, E2F6,
AKIRIN1, SYVN1, PRKAR2B, DYRK1B, NFATC2, DOLPP1, LRRC25, EGR3, OSBPL2, TIMCC, PGAM5, NKPD1, CDV3, ZSCAN20, ZER1, DNAAF10, SAMSN1, CT62, TFDP2, RPL39L, FDX1, ZNF460, IFT52, ZNF517, HLA-DMB,
CACYBP, EED, REXO5, ATG13, DNAAF9, ZNF235, TYW1B, ETV5, LAMC1, MBTPS1, EGR4, PSMG1, RPL7, DUSP22, TASP1, LILRB1, SH2D2A, LIPT1, GMDS, POC5, PSMB3, ERV3-1, CCNA2, IKZF5, RCAN3,
UTP25, PIGV, COX8A, SRBD1, AMDHD1, CCDC87, ZC3H14, ABHD17A, ZNF391, SMYD4, MRPL24, HAL, TMEM74B, AAAS, KLC2, VAV2, STRBP, STX16-NPEPL1, TMED2, CDK5, CCSER1, MYBPC1, TRPC1, MYC, ATP5MC1,
TBC1D2B, ADORA1, PEX11G, FKBP4, TBPL1, SETD5, POLR3H, SREBF1, TMCC1, TMEM179B, UPK2, DENND6A, RBP1, RPS6, TRPM7, FAM24B, CENPBD1P, MTUS2, HTD2, DERPC, LACTB2, CXCR4, SEMA6A, PRDX5, ADAM17,
COL18A1, ZNF528, TRPC3, CTSB, TMEM92, MAIP1, PEDS1, HEXA, CHCHD5, ASIC1, USP7, PAXX, OAS3, SASH3, UGT8, MFSD6, CBLN3, APIP, NUDT4, OAZ1, SLC25A28, PIGK, TMX2, TUBGCP6, IKZF3,
MPV17L2, LRRC24, SF3A2, NPHP1, FAM110A, ING1, E4F1, ASF1A, CTDSPL, HSPE1-MOB4, ARHGAP11A, DYNLRB2, C11orf91, SS18L2, DDX6, B4GAT1, TRAJ9, HYAL1, IRF3, ZNF569, CHAMP1, PRKRA, SYMPK, GPSM2, AGO3,
OR51D1, C5AR1, SPI1, SIDT2, CREB3L2, HSPA1L, S100A14, PIM3, GPR62, RPL10A, MTX3, FBXO48, ZSCAN10, ALAS1, TXNDC15, TOLLIP, NUDT22, NSG1, NFKBIZ, PCTP, IFT57, TP73, TAF6L, IQCH, RNF122,
ZNF165, GCSAM, ZNF93, CD80, GSTA4, NDUFA12, ZNF267, TOR1A, ACSM5, RAB11FIP2, RNASEH2B, IL15RA, KIT, PTPA, PPP1R16B, DAGLB, SLC38A1, USP36, CDK2, COL6A1, TMEM184C, ELP5, PHPT1, SKIC2, FAM228B,
CHFR, C5orf34, CEBPZ, MEF2B, MAT2B, VCPIP1, LAGE3, NOL6, ENTPD5, RAD54L2, LENG1, SLC2A9, GORASP2, GATD1, RUBCN, RAD9B, HSD17B6, CACNA1S, LYRM9, PSEN1, CYRIB, ODC1, ATG16L1, GARIN5A, FDPS,
TMEM205, ZNF615, SFSWAP, ACADS, ALB, CCDC144NL, TRAPPC11, ETFB, NEURL4, CHRAC1, KRABD5, SLC1A4, PRKCI, DDA1, SSBP1, PLCL1, GDI1, HOXC11, ZFP30, PCP4, GLUL, SNCB, SMC4, TDO2, UGT2B7,
GARNL3, CCDC93, SMIM19, CSNK2A1, TAF9B, TNFRSF18, SNX12, NUTM1, PSMD9, STARD13, SAAL1, CDK9, SGK2, ZNF292, TRAJ31, RPS5, ATP2A2, KBTBD7, CLK2, ALDH1A1, TMEM126B, CENPP, CKS2, SMG8, SLC66A3,
ZC3H7B, PRNP, SPACA5, APMAP, SEC14L5, GALNT3, THBS3, HROB, CCDC124, HINT3, NAT10, ZNF707, CLIC1, CEP89, ABCD4, LSM14A, CAMLG, CFAP54, BCLAF1, MED10, EDF1, NME7, SLC71A3P, WDR37, ALDH18A1,
ANKRD23, SIGLECL1, ADGRL1, NCR2, HAPLN1, ERO1B, NCOR2, RNF149, MLEC, RCBTB1, IRAK2, RHOG, TMTC2, TMEM170B, EIF5A2, NUP62CL, PSORS1C1, VMA21, TCAIM, BBLN, PXT1, SMCR8, SAP18, SUMF2, KIFC1,
ALYREF, ZC2HC1C, MRPS23, BCL9L, MCUB, LCMT1, CDC7, IDNK, MAP2K7, SGTB, TMEM69, DYNLRB1, C19orf53, KDELR2, TFAP2E, EPCAM, TIMM44, ENDOV, TTI1, MAPK8IP3, SPAG9, ATP6V0A1, ZNF268, NCALD, PABPC1,
HSDL2, ITGB1, ZNF445, ERGIC2, PDXK, GAMT, FYCO1, TAOK1, CDNF, CTCFL, LRP1, COX11, ECD, BLNK, PIM2, GPC1, CALR, ASDURF, PPP3CB, COX15, TUBB, DYNC1I2, TPGS1, KLF6, POLR2B,
ODAD1, DIMT1, FAM111A, HYCC1, SLC24A3, HMGCL, SRGAP3, STOX1, NQO1, TRIM37, ARPC5, NDUFS6, HDAC3, C4orf33, PIN4, ULK3, PREPL, MDM2, POLD1, ANKS4B, B2M, USP53, BCL11A, FPGT, RBM27,
NUDT1, RIC1, KDM5C, DUSP6, TTLL11, NR0B2, GNB2, PLAAT1, SRR, CCDC88C, DDOST, PLPBP, DCTN3, GPR15LG, PPIB, RILPL2, H2BC9, MTHFD1, OGT, PROX1, LDB3, HNRNPA1, PILRA, DHRS7B, NUSAP1,
HMGN5, ARSA, WDPCP, ARMC7, CFAP298-TCP10L, DNPH1, SRPK3, FAM20C, HIKESHI, TMC8, VAMP3, SLC39A13, FOXK1, ALDH3A2, ERAP1, PCNX2, PSMG3, MMS22L, MPP3, KCND3, TNRC6A, WDR82, TTC7A, TRIM6, NSUN7,
CFAP221, SMARCB1, ICAM2, PEBP1, U2AF2, ZNF577, RGS2, LAP3, HACD3, DSCR4, ZNF558, MELK, G6PC1, ERBB3, ADGRF3, PGGT1B, TBX1, CSMD3, ZNF319, AGTPBP1, SLC34A1, KARS1, SLC25A30, FOXM1, TPRA1,
CAV2, STAB1, KSR2, ZNF154, CEBPG, PRKX, ZNF550, PCNT, CMTR1, CANX, MBLAC2, XRCC4, RPLP1, UFSP2, CCDC13, SPACA9, SHC3, CHN2, ZKSCAN4, MYPOP, SELENOP, TPGS2, MAPKAPK3, RYK, TTC21B,
UBR1, PHF3, L3MBTL2, DNAAF1, NDEL1, AARS2, WNK4, CYP2U1, SDHAF1, NDUFS5, FAM135A, CLASP1, SULT6B1, NDUFC2-KCTD14, OTX2, INTS6, POMGNT1, MED12L, APC2, ZNF766, PTBP2, DDX3X, NCK2, CYB5A, ZNF48,
CWF19L1, STX5, NAA80, ZKSCAN5, MCAT, SMAP2, SNX5, MLYCD, DCTPP1, XPOT, TASOR, FAM3C, TK1, PODXL2, VWA8, PCNP, SLC49A4, GPHN, USP4, SLC2A3, RBM4, HADHB, S100A10, WDR19, CRTC1,
ZFP2, DIDO1, FAM241A, PITHD1, C14orf119, POLR3E, CHMP2A, CENPQ, RBBP8NL, STOML2, TRAF4, CDHR3, SERINC5, ORM2, SEM1, RNPC3, ACOX1, SLC38A10, CEP15, SMPD3, TIPARP, RPS11, DCAF17, XPNPEP1, SERPINA1,
TIMM10B, ZNF667, GYS1, FBXO34, NMUR1, GAL3ST2, FURIN, CSHL1, WDFY2, CFAP119, MCPH1, NUDC, NEK6, SMC2, HOXC10, DUS3L, LRRC20, BTBD1, HNF1B, UBASH3B, CEP68, CELF3, GCDH, EPB41L2, CES2,
PMVK, H4C1, ASB1, RPN2, NKIRAS2, TIMM22, MEGF8, CDC42BPG, TMEM120A, HSPB1, NEDD8-MDP1, ADGRG1, REEP6, ING5, TVP23C, KLRC2, RPF2, ARGLU1, WDR44, ZNF839, NCR3, COQ2, ZBTB25, PTRH2, FTH1,
ZNF213, CBR4, SAMD4A, SRPRB, FERMT2, PI4K2A, TPRG1L, XPO7, EHMT2, ECHDC2, UST, TUBB2B, NOTUM, GHDC, ABCF3, RGL1, ESYT2, FRS3, MTMR10, SMYD3, NKAIN4, RSPO2, KRT8, BRIP1, RBM4B,
PDXP, SIRT6, CRYBG2, FBXL2, PBDC1, TES, BEST1, SPAG8, SLC41A2, C6orf141, PKIA, NNT, ATP1B2, TSPAN6, ATP5PO, MAML3, TMEM230, USP19, FICD, RPS13, PIKFYVE, ABCF1, BRD7, OSBPL11, BICDL2,
CIDEB, URGCP-MRPS24, DAND5, CHCHD10, SEC23B, KRT15, DOK4, FECH, C1QL4, RSU1, SH2D7, PLAA, VAC14, MGAT5, SMARCA5, NAXD, TCP11L1, MCTS1, GUCY1B1, AP1S1, SOCS5, NME2, DUS2, LARP4, MBOAT2,
SAR1A, NAF1, PPP1R3E, AKT3, LAD1, MICOS13, RAB34, DYNLT2B, COA8, CFL1, LY6K, SAP30, ZNF84, UBE2E1, TTLL10, TULP3, PARP2, NDFIP1, IL20, ESF1, FANCA, VTI1A, TTK, TM2D2, AHI1,
COL25A1, VCF1, MPP1, ZNF354A, IL40, NAPA, UBE2E3, TRIM52, NR1D2, NT5C, DSN1, CA14, RNF13, TCP1, TCTA, CBFA2T3, IER3, IGLV3-32, LCN8, ZNF19, ZC3H18, LAMA2, EFCAB6, FAF1, LRFN4,
SERINC1, TMEM43, SLC2A4, PRR14L, SLC25A37, ARRDC1, ZC3H12D, BRD9, PXDC1, NEU1, YY1, UBE2Q2P16, ZFPL1, C1D, BATF2, APOC3, PSMB5, SRPK1, SCAMP1, NRP1, SIVA1, TBC1D4, ZNF33B, KCMF1, FASTKD5,
MLH3, ANKRD18A, LSM3, FEM1C, NCSTN, GCNT2, TMEM145, RUNX3, DERL2, TNIP1, LPCAT3, SLK, SINHCAF, DUSP28, HMCES, SNAPC4, NUPR1, CUL2, ABHD17C, ZFAND2A, ADORA3, VMP1, ZNF142, MYSM1, SOX5,
ARPC3, SLC9A2, KLF10, COMMD1, ZNF300, JPT2, FBXL20, TYK2, RNF103, HOOK2, EPS8, VPS37D, UBN2, HLA-DPB1, KHDRBS1, FAM3A, DIP2B, POLE, NRBP1, PLS3, RNASET2, PELI3, GNS, TTC8, SNORC,
CCDC69, SNRPB, LRRC8A, PLD6, HDHD2, DECR1, HSBP1L1, C2orf42, NDUFB4, ZNF383, ACTMAP, MAPDA, PSMD5, SPATA1, CEP350, CPSF6, ESD, ZNF100, LYSMD1, SH3TC1, SPIN2B, CIAO2A, PDS5B, MYBL2, STAMBPL1,
NRDC, DYNC2I2, ADRA2B, LSG1, HEATR5A, TMEM273, CISH, SDR42E1, ARHGAP28, MRPL57, TXNRD3, HIC2, HMG20B, TPP1, STK24, CACNG1, TMEM190, MAF, CRLF3, IFNAR1, NOTCH1, PHLPP1, KDM1B, CLCC1, ADORA2A,
COMMD10, PI4KB, CDK11A, PFN4, NUP42, MOCS1, IZUMO2, C18orf21, TEX14, WDHD1, YIPF3, MCL1, WDR20, PTGDS, ZNF525, TMEM39A, CCDC194, LRRC74B, NOL10, SLC5A6, DHX15, PBLD, ZCCHC24, SERPINE1, PDHX,
OSGIN2, CHD7, DNAAF2, HRAS, RBM23, CNOT7, AIMP2, FKBP5, PROKR1, TOM1L2, ETAA1, DCUN1D5, TP53I13, DAPK3, LMLN, POLR1B, TUT1, NMT1, TMEM51, IFITM2, DLG2, ITPRIPL1, ANKRD31, ARHGEF33, AXIN1,
CLDN12, SEPTIN2, CYB5D1, URB1, CCNO, TCF19, BHMT, CFAP70, EEF1AKMT1, ACSM3, CLPB, ADAM10, IMMP1L, LYRM4, ZNF714, BNIP2, MNAT1, ARHGAP27, PRRT4, KCNG1, BBS2, FAM50B, SHISAL2A, B3GNT9, ATP2B4,
DIS3, ZCCHC17, THAP5, SNAP23, TGFBR3, CHRNE, TTC38, THAP1, SLFN5, ZFHX3, SPATC1, MSX2, TMEM9, ADM, NDUFA1, GFPT2, DGKH, MAP3K3, ZNF695, CHST15, TNIK, EXOC4, TESK1, DCTD, CPLANE1,
SEZ6, SRP9, DYSF, STK3, GAL3ST1, SPCS1, PIN1, ARAP1, CBX1, TIMM8A, MRPL48, MIEN1, PUDP, USP21, NDRG3, NIBAN3, CFAP92, SCRIB, SEPTIN7, SH3BGR, HDAC4, UCK1, ANKZF1, ZNHIT6, DHCR24,
MOGAT3, INPP5K, SPAG5, NPPC, CNDP2, DLL1, TNFRSF8, IFT27, TOPORS, DENND1A, MECR, ADIRF, PTPRB, SAC3D1, WDR53, CD300LG, TNNC1, AGFG1, XXYLT1, RPLP0, AASDH, GALK2, HNF4A, CAVIN3, ECE1,
ZNF697, SP100, RPRD1B, BHLHE40, CIMIP6, CAMK1, LRIG3, FH, UTS2B, PLEKHB2, LACTB, A2M, TLN1, HACE1, C1orf53, CD74, LTA4H, NDUFC2, ZFYVE19, RASEF, ELOC, TMEM131, LYSMD3, TMOD3, CUL9,
ANKRD33B, ENKD1, UBE2B, TMEM131L, MYO18B, MYL12B, SAP130, KATNBL1, NR1H4, VPS53, CHDH, RCAN1, TMTC4, GAPVD1, IGLV9-49, ZNF227, LARP6, CDK11B, SSR4, PRDX1, NEO1, GALNT7, ZNF496, APOL6, MIR9-1HG,
RPA1, TFB1M, SLC50A1, FKBP9, SDHC, G0S2, CLDN16, TGFB1I1, LDHB, PPP2R5A, CPOX, LPP, BCKDK, APOA1, CCT6B, FAM174A, SYT17, LIPA, CILK1, RNF187, INSIG2, SUPT5H, RAF1, UQCRQ, TMEM87A,
NPY1R, RPH3AL, ZNF341, FAM218A, ERG28, MAPKAP1, NDUFV2, ZNF217, CNEP1R1, PPP6R3, GREB1L, YY1AP1, PCNX1, DDX52, ZNF746, JADE1, BLTP1, NSD1, C2orf69, GAREM1, MRPL35, TPST1, CIT, BRWD3, NFE2L2,
AK2, ACY1, CCDC15, SOWAHC, YIPF5, POP5, ALG1, PGBD4, MROH1, ZDHHC17, GPATCH2, CDK10, RTL8A, RWDD2A, SEC16A, CEBPE, RIOK2, C1QTNF6, LSM14B, KLB, BICD1, PDPR, TSPAN15, PPP1CA, HYKK,
TMEM214, MYD88, CHCHD7, NOAZFP, UQCR10, PKNOX1, CDCA5, IST1, NEK8, RPL6, SDHAF3, ZSCAN9, RRM2B, HJURP, PRADC1, PGBD1, QTRT2, RPP38, RCC1, MNX1, PUS7, CARS2, NXT1, RPS12, PLAGL2,
TBCC, RNF144B, PANK4, EYA4, ZNF484, B4GALNT1, BRMS1L, POLR3GL, NSL1, STPG2, DDX5, EFNB1, EXTL2, CAAP1, TYRO3, TCHP, ASH2L, CDIP1, MAN2A1, LONP2

Transcription factor: GTF2F1 (general transcription factor IIF subunit 1)
